Organism: Canis lupus familiaris
Source: Gene Ontology annotations
Aspect: cellular component
Evidence codes: IEA electronic annotation

Genes annotated directly (1):
- WDR59 (WD repeat domain 59): part of, IEA

Further genes annotated to more specific terms (10):
SZT2, SESN2, NPRL2, CASTOR1, RRAGA, SESN3, DEPDC5, WDR24, NPRL3, MIOS

GO term: Seh1-associated complex
A GTPase-activating protein (GAP) complex that regulates TORC1 signaling by interacting with the Rag GTPase. In S. cerevisiae the complex contains Seh1p, Sec13p, Npr2p, Npr3p, Iml1p, Mtc5p, Rtc1p, and Sea4p.
Identifier: GO:0035859
Synonyms: GATOR complex; SEA complex
Parent terms: is a protein-containing complex
Child terms with annotated genes: GATOR2 complex (6); GATOR1 complex (5)
